Organism: Mus musculus
Source: Gene Ontology annotations
Aspect: biological process
Evidence codes: IBA biological aspect of ancestor; IDA direct assay; IEA electronic annotation; IGI genetic interaction; IMP mutant phenotype; ISO sequence orthology; ISS sequence or structural similarity

Genes annotated directly (28):
- Cyp4f15 (cytochrome P450, family 4, subfamily f, polypeptide 15): involved in, ISO
- Cyp2c29 (cytochrome P450, family 2, subfamily c, polypeptide 29): involved in, IDA PMID:9721182; IEA
- Gpx1 (glutathione peroxidase 1): involved in, IMP PMID:9195979; ISS; IEA; ISO
- Alox12e: involved in, IMP PMID:11256953; IMP PMID:8798535; IBA; ISO; 1 more
- Aloxe3: involved in, IDA PMID:17045234; IBA; ISO; IEA
- Cyp2d22 (cytochrome P450, family 2, subfamily d, polypeptide 22): involved in, ISO
- Mgll (monoglyceride lipase): involved in, IMP PMID:20729846
- Cyp2c54 (cytochrome P450, family 2, subfamily c, polypeptide 54): acts upstream of or within, IDA PMID:15102943 | involved in, IEA
- Fabp1 (fatty acid binding protein 1, liver): acts upstream of or within, IMP (occurs in brain) PMID:27167970; IMP (occurs in serum) PMID:27167970; IGI with Scp2 PMID:29763591; IMP (occurs in liver) PMID:29763591
- Pla2g4a (phospholipase A2, group IVA (cytosolic, calcium-dependent)): involved in, ISS; IEA; ISO
- Pnpla8 (patatin-like phospholipase domain containing 8): involved in, ISS; IBA; IEA; ISO
- Cyp2c39 (cytochrome P450, family 2, subfamily c, polypeptide 39): involved in, IDA PMID:9721182; IEA
- Alox12: involved in, IDA PMID:8188678; IMP PMID:9501222; IBA; ISO; 1 more
- Cyp2c55 (cytochrome P450, family 2, subfamily c, polypeptide 55): acts upstream of or within, IDA PMID:15102943
- Cyp2c37 (cytochrome P450, family 2. subfamily c, polypeptide 37): involved in, IDA PMID:9721182; IEA
- Gpx4 (glutathione peroxidase 4): involved in, ISS; IEA; ISO
- Fads1 (fatty acid desaturase 1): involved in, ISO
- Cyp2c50 (cytochrome P450, family 2, subfamily c, polypeptide 50): acts upstream of or within, IDA PMID:15102943 | involved in, IEA
- Scp2 (sterol carrier protein 2, liver): acts upstream of or within, IGI with Fabp1 PMID:29763591
- Cyp1b1 (cytochrome P450, family 1, subfamily b, polypeptide 1): involved in, IDA PMID:15258110; IEA; ISO
- Daglb (diacylglycerol lipase, beta): involved in, IDA PMID:23103940; IMP PMID:23103940; IBA; IEA; 1 more
- Dagla (diacylglycerol lipase, alpha): involved in, IMP PMID:17584991; IBA; IEA; ISO
- Alox8: involved in, IDA PMID:9305900; IBA; ISO; IEA
- Cyp2c38 (cytochrome P450, family 2, subfamily c, polypeptide 38): involved in, IDA PMID:9721182; IEA
- Alox12b: involved in, IMP PMID:10100631; IMP PMID:11256953; IDA PMID:16129665; IBA; 2 more
- Ephx1 (epoxide hydrolase 1, microsomal): involved in, ISS; IBA; IEA; ISO
- Alox15: involved in, IDA PMID:8188678; IMP PMID:8798642; IBA; ISO; 1 more
- Pla2g2f (phospholipase A2, group IIF): involved in, IMP PMID:11877435

Genes annotated directly: involved in, IBA (10):
- Cyp2d11 (cytochrome P450, family 2, subfamily d, polypeptide 11)
- Cyp2d10 (cytochrome P450, family 2, subfamily d, polypeptide 10)
- Cyp4a14 (cytochrome P450, family 4, subfamily a, polypeptide 14)
- Cyp4f40 (cytochrome P450, family 4, subfamily f, polypeptide 40)
- Cyp2d26 (cytochrome P450, family 2, subfamily d, polypeptide 26)
- Cyp4f18 (cytochrome P450, family 4, subfamily f, polypeptide 18)
- Cyp2d34 (cytochrome P450, family 2, subfamily d, polypeptide 34)
- Alox5
- Cyp4a29 (cytochrome P450, family 4, subfamily a, polypeptide 29)
- Cyp2d9 (cytochrome P450, family 2, subfamily d, polypeptide 9)

Genes annotated directly: involved in, IEA (4):
Cyp1a2, Cyp2c23, Cyp2c40, Mgst3

Genes annotated directly: involved in, IBA; ISO (7):
- Cyp4a10 (cytochrome P450, family 4, subfamily a, polypeptide 10)
- Cyp4a12a (cytochrome P450, family 4, subfamily a, polypeptide 12a)
- Cyp4a12b (cytochrome P450, family 4, subfamily a, polypeptide 12B)
- Cyp4a30b (cytochrome P450, family 4, subfamily a, polypeptide 30b)
- Cyp4a31 (cytochrome P450, family 4, subfamily a, polypeptide 31)
- Cyp4a32 (cytochrome P450, family 4, subfamily a, polypeptide 32)
- Cyp4f14 (cytochrome P450, family 4, subfamily f, polypeptide 14)

Further genes annotated to more specific terms (40):
- Prxl2b (peroxiredoxin like 2B)
- Cyp2t4 (cytochrome P450, family 2, subfamily t, polypeptide 4)
- Ahr (aryl-hydrocarbon receptor)
- Cyp2f2 (cytochrome P450, family 2, subfamily f, polypeptide 2)
- Cyp2c66 (cytochrome P450, family 2, subfamily c, polypeptide 66)
- Cyp2b10 (cytochrome P450, family 2, subfamily b, polypeptide 10)
- Ptgs2 (prostaglandin-endoperoxide synthase 2)
- Ptgs1 (prostaglandin-endoperoxide synthase 1)
- Cyp2s1 (cytochrome P450, family 2, subfamily s, polypeptide 1)
- Ptges2 (prostaglandin E synthase 2)
- Cthrc1 (collagen triple helix repeat containing 1)
- Cyp2j11 (cytochrome P450, family 2, subfamily j, polypeptide 11)
- Cyp2c68 (cytochrome P450, family 2, subfamily c, polypeptide 68)
- Sphk1 (sphingosine kinase 1)
- Cyp2a4 (cytochrome P450, family 2, subfamily a, polypeptide 4)
- Cyp2u1 (cytochrome P450, family 2, subfamily u, polypeptide 1)
- Sco1 (SCO1 cytochrome c oxidase assembly protein)
- Cyp2c70 (cytochrome P450, family 2, subfamily c, polypeptide 70)
- Cyp2j8 (cytochrome P450, family 2, subfamily j, polypeptide 8)
- Sigmar1 (sigma non-opioid intracellular receptor 1)
- Ptgds (prostaglandin D2 synthase (brain))
- Cyp2b23 (cytochrome P450, family 2, subfamily b, polypeptide 23)
- Ptges3 (prostaglandin E synthase 3)
- Cyp2j13 (cytochrome P450, family 2, subfamily j, polypeptide 13)
- Cyp2e1 (cytochrome P450, family 2, subfamily e, polypeptide 1)
- Cyp2c67 (cytochrome P450, family 2, subfamily c, polypeptide 67)
- Cyp2a12 (cytochrome P450, family 2, subfamily a, polypeptide 12)
- Cyp2c69 (cytochrome P450, family 2, subfamily c, polypeptide 69)
- Cyp2j7 (cytochrome P450, family 2, subfamily j, polypeptide 7)
- Cyp2j6 (cytochrome P450, family 2, subfamily j, polypeptide 6)
- Cyp2j9 (cytochrome P450, family 2, subfamily j, polypeptide 9)
- Cyp2j5 (cytochrome P450, family 2, subfamily j, polypeptide 5)
- Cyp2b9 (cytochrome P450, family 2, subfamily b, polypeptide 9)
- Ptgis (prostaglandin I2 (prostacyclin) synthase)
- Hpgds (hematopoietic prostaglandin D synthase)
- Cyp2a5 (cytochrome P450, family 2, subfamily a, polypeptide 5)
- Cyp2b19 (cytochrome P450, family 2, subfamily b, polypeptide 19)
- Cyp2c65 (cytochrome P450, family 2, subfamily c, polypeptide 65)
- Ptges (prostaglandin E synthase)
- Cyp2j12 (cytochrome P450, family 2, subfamily j, polypeptide 12)

GO term: arachidonate metabolic process
The chemical reactions and pathways involving arachidonic acid, a straight chain fatty acid with 20 carbon atoms and four double bonds per molecule. Arachidonic acid is the all-Z-(5,8,11,14)-isomer.
Identifier: GO:0019369
Synonyms: arachidonic acid metabolic process; arachidonic acid metabolism
Parent terms: is a long-chain fatty acid metabolic process; is a icosanoid metabolic process; is a unsaturated fatty acid metabolic process; is a olefinic compound metabolic process
Child terms with annotated genes: cyclooxygenase pathway (13); epoxygenase P450 pathway (35); omega-hydroxylase P450 pathway (7)
